DA1
Caenorhabditis elegans, Alliance of Genome Resources curated wild-type expression

Ventral cord motor neurons, innervate dorsal muscles

Identifier: WBbt:0004871
Parent terms: is a DA neuron; is a retrovesicular ganglion neuron

Genes expressed here (33):
- ceh-74 (Homeobox domain-containing protein): (L4 larva Ce, in situ reporter) PMID:32814896
- coq-8 (Atypical kinase coq-8, mitochondrial): (Nematoda Life Stage, in situ reporter) PMID:16412698
- unc-129 (BMP-like protein unc-129): (larva Ce, in situ reporter) PMID:28677525; (adult Ce, in situ reporter) PMID:28677525; 2 more
- ceh-13 (Homeobox protein ceh-13): (L4 larva Ce, in situ reporter) PMID:32814896
- zfh-2 (Zinc Finger and Homeobox;Zinc finger homeobox protein 4;Zinc finger protein): (L4 larva Ce, expression assay) PMID:32814896
- ceh-100 (Homeobox domain-containing protein): (L4 larva Ce, expression assay) PMID:32814896
- ceh-89 (Homeodomain-only protein): (L4 larva Ce, expression assay) PMID:32814896
- unc-8 (Degenerin unc-8): (Nematoda Life Stage, in situ reporter) PMID:33378642
- exc-7 (RRM domain-containing protein): (newly molted young adult hermaphrodite Ce, expression assay) PMID:32550450
- ceh-38 (Homeobox protein ceh-38;One cut domain family member): (L4 larva Ce, in situ reporter) PMID:32814896
- ceh-39 (Homeobox protein ceh-39): (L4 larva Ce, in situ reporter) PMID:32814896
- cfi-1 (AT-rich interactive domain-containing protein cfi-1): (Nematoda Life Stage, in situ reporter) PMID:28677525
- ceh-48 (One cut domain family member): (L4 larva Ce, in situ reporter) PMID:32814896
- ceh-82 (Homeobox domain-containing protein): (L4 larva Ce, in situ reporter) PMID:32814896
- lin-41 (Protein lin-41): (Nematoda Life Stage, expression assay) PMID:35622497
- ceh-21 (Homeobox protein ceh-21): (L4 larva Ce, in situ reporter) PMID:32814896
- ceh-20 (Homeobox protein ceh-20): (L4 larva Ce, expression assay) PMID:32814896
- ceh-44 (Homeobox protein cut-like ceh-44): (L4 larva Ce, expression assay) PMID:32814896
- unc-17 (Vesicular acetylcholine transporter unc-17): (Nematoda Life Stage, in situ reporter) PMID:26705699
- ceh-18 (Homeobox protein ceh-18;POU domain protein): (L4 larva Ce, in situ reporter) PMID:32814896
- nsy-7 (Transcription factor nsy-7): (L4 larva Ce, in situ reporter) PMID:32814896
- unc-62 (Homeobox protein unc-62): (L4 larva Ce, in situ reporter) PMID:32814896
- cho-1 (High-affinity choline transporter 1): (Nematoda Life Stage, in situ reporter) PMID:26705699
- ceh-16 (Homeobox protein engrailed-like ceh-16): (Nematoda Life Stage, in situ reporter) PMID:15659483
- ceh-41 (Homeobox domain-containing protein): (L4 larva Ce, in situ reporter) PMID:32814896
- ceh-88 (Homeobox domain-containing protein): (L4 larva Ce, in situ reporter) PMID:32814896
- ace-2 (Carboxylic ester hydrolase): (Nematoda Life Stage, in situ reporter) PMID:26705699
- unc-4 (Homeobox protein unc-4): (L4 larva Ce, expression assay) PMID:32814896
- ceh-30 (Homeobox protein ceh-30): (L4 larva Ce, in situ reporter) PMID:32814896
- unc-53 (Adapter protein unc-53;Calponin-homology (CH) domain-containing protein): (Nematoda Life Stage, in situ reporter) PMID:12091307
- ceh-58 (Homeobox domain-containing protein): (L4 larva Ce, expression assay) PMID:32814896
- cnd-1 (Neurogenic differentiation factor 1): (Nematoda Life Stage, in situ reporter) PMID:32601060
- acr-2 (Acetylcholine receptor subunit beta-type acr-2): (Nematoda Life Stage, in situ reporter) PMID:33378642
